Organism: Danio rerio
Source: FishEnrichr library Phenotype GeneRIF Predicted zscore
Set type: genes predicted for the term from their co-expression with genes already linked to it

Genes (86):
- fgf3 (fibroblast growth factor 3)
- hoxc9a (homeobox C9a)
- frem1b (Fras1 related extracellular matrix 1b)
- sp9 (sp9 transcription factor)
- wls (Wnt ligand secretion mediator)
- pard6gb (par-6 family cell polarity regulator gamma b)
- crabp2b (cellular retinoic acid binding protein 2, b)
- id1 (inhibitor of DNA binding 1, HLH protein)
- gas6 (growth arrest specific 6)
- fbn3 (fibrillin 3)
- sulf1 (sulfatase 1)
- jdp2b (Jun dimerization protein 2b)
- gli2b (GLI family zinc finger 2b)
- gli1 (GLI family zinc finger 1)
- fzd7a (frizzled class receptor 7a)
- hmcn2 (hemicentin 2)
- tfap2c (transcription factor AP-2 gamma (activating enhancer binding protein 2 gamma))
- dld (deltaD)
- fzd2 (frizzled class receptor 2)
- alcamb (activated leukocyte cell adhesion molecule b)
- lama1 (laminin subunit alpha 1)
- net1 (neuroepithelial cell transforming 1)
- cers2b (ceramide synthase 2b)
- foxc1a (forkhead box C1a)
- serpinh1b (serpin peptidase inhibitor, clade H (heat shock protein 47), member 1b)
- myf5 (myogenic factor 5)
- hes1 (hes family bHLH transcription factor 1)
- sox9a (SRY-box transcription factor 9a)
- lamb1a (laminin subunit beta 1a)
- greb1 (growth regulating estrogen receptor binding 1)
- ephb4b (eph receptor B4b)
- mdka (midkine a)
- bms1 (BMS1 ribosome biogenesis factor)
- epha4a (eph receptor A4a)
- plod1a (procollagen-lysine, 2-oxoglutarate 5-dioxygenase 1a)
- etv4 (ETS variant transcription factor 4)
- mmp2 (matrix metallopeptidase 2)
- dusp6 (dual specificity phosphatase 6)
- cdx4 (caudal type homeobox 4)
- lfng (LFNG O-fucosylpeptide 3-beta-N-acetylglucosaminyltransferase)
- ackr3b (atypical chemokine receptor 3b)
- mmp15b (matrix metallopeptidase 15b)
- lama5 (laminin subunit alpha 5)
- cdon (cell adhesion associated, oncogene regulated)
- cyp26b1 (cytochrome P450 family 26 subfamily B member 1)
- fgfr1a (fibroblast growth factor receptor 1a)
- meis3 (myeloid ecotropic viral integration site 3)
- cxcl12b (C-X-C motif chemokine ligand 12b)
- ybx1 (Y box binding protein 1)
- notch3 (notch receptor 3)
- igf2bp1 (insulin like growth factor 2 mRNA binding protein 1)
- nrarpa (NOTCH regulated ankyrin repeat protein a)
- wnt3a (wingless-type MMTV integration site family, member 3A)
- ptch2 (patched 2)
- tfap2a (transcription factor AP-2 alpha)
- dlx3b (distal-less homeobox 3b)
- pes1 (pescadillo ribosomal biogenesis factor 1)
- efnb2b (ephrin B2b)
- hes3 (hes family bHLH transcription factor 3)
- col18a1a (collagen type XVIII alpha 1 chain a)
- gli2a (GLI family zinc finger 2a)
- foxc1b (forkhead box C1b)
- vangl2 (VANGL planar cell polarity protein 2)
- nkx2.7 (NK2 transcription factor related 7)
- amotl2a (angiomotin like 2a)
- smo (smoothened, frizzled class receptor)
- sfrp5 (secreted frizzled-related protein 5)
- znf503 (zinc finger protein 503)
- ism1 (isthmin 1)
- fgfr2 (fibroblast growth factor receptor 2)
- nog1 (noggin 1)
- hoxb1a (homeobox B1a)
- ewsr1a (EWS RNA binding protein 1a)
- boc (BOC cell adhesion associated, oncogene regulated)
- sfrp1a (secreted frizzled-related protein 1a)
- meox1 (mesenchyme homeobox 1)
- sae1 (SUMO1 activating enzyme subunit 1)
- cdh2 (cadherin 2, type 1, N-cadherin (neuronal))
- akt2 (AKT serine/threonine kinase 2)
- spry4 (sprouty homolog 4 (Drosophila))
- s1pr1 (sphingosine-1-phosphate receptor 1)
- yap1 (Yes1 associated transcriptional regulator)
- creb3l2 (cAMP responsive element binding protein 3 like 2)
- gpc4 (glypican 4)
- ajuba (ajuba LIM protein)
- krt8 (keratin 8)

Set: face morphogenesis
